Gene list: MP_SKELETAL_MUSCLE_FIBER_NECROSIS
Species: Mus musculus
Database: MSigDB 2026.2.Mm, Mammalian Phenotype Ontology
Description: morphological changes resulting from pathological death of skeletal muscle fiber tissue; usually due to irreversible damage
Exact source: MP:0009414

Members (19):
Dysf Fkrp Asnsd1 Des Ano5 Plec Pacsin3 Large1 Cryab Ttn Scyl1 Sgcb Cav3 Maml1 Pfkm Lama2 Slc8a3 Vcp Dmd
